# POLYMICROGYRIA, BILATERAL FRONTOPARIETAL

Organism: Homo sapiens
Source: DisGeNET, all sources
Class: Disease or Syndrome

Score 0.3 or more (1):
- ADGRG1 (adhesion G protein-coupled receptor G1)

Score below 0.1, mostly text-mined (14):
FZD4, KATNIP, LPAR3, GPRC5D, GPRC5C, LGR6, MRGPRX3, MRGPRX4, GPR151, OXER1, GPRC6A, MRGPRX1, VN1R17P, GPR166P

UMLS: C1847352
